NAVTEMADLIN
Homo sapiens, DGIdb

Targets (5):
- TP53 (tumor protein p53): inhibitor; ChEMBL, JAX-CKB
- NR1I2 (nuclear receptor subfamily 1 group I member 2): DTC
- CYP3A4 (cytochrome P450 family 3 subfamily A member 4): DTC
- BRAF (B-Raf proto-oncogene, serine/threonine kinase): JAX-CKB
- MDM2 (MDM2 proto-oncogene): inhibitor; ChEMBL, GuideToPharmacology, JAX-CKB, TTD
